Compounds and their targets, DGIdb
Organism: Homo sapiens

GNF-PF-1184: TP53 (DTC)
IMIDAZOLE-CALIXARENE: TP53 (DTC)
SJ000276790: TP53 (DTC)
TCMDC-125617: TP53 (DTC)
N6-BENZYLADENOSINE: TP53 (DTC)
BENOMYL: TP53 (DTC)
DNDI1340257: TP53 (DTC)
CID 727725: TP53 (DTC)
PIFITHRIN-MU: TP53 (DTC)
(R)-INDOPROFEN: TP53 (DTC)
CID 94777: TP53 (DTC)
ATRACTYLENOLIDE I: TP53 (DTC)
ACEQUINOCYL: TP53 (DTC)
RHODOMYRTOXIN B: TP53 (DTC); ALOX15B (DTC)
TEBUFENPYRAD: TP53 (DTC); AR (DTC)
CYAZOFAMID: TP53 (DTC); AR (DTC)
CAULIBUGULONE B: TP53 (DTC); BLM (DTC); CYP3A4 (DTC)
CAULIBUGULONE D: TP53 (DTC); CYP3A4 (DTC)
NEBULARINE: TP53 (DTC); HBB (DTC)
BENZALKONIUM CHLORIDE: TP53 (DTC); MAPK1 (DTC)
QUINOLIN-6-YLAMINE: TP53 (DTC); MAPT (DTC)
PD-160170: TP53 (DTC); NPY1R (TTD); CYP3A4 (DTC)
CID 3238892: TP53 (DTC); SMN1 (DTC); SMN2 (DTC)
OSM-S-85: TP53 (DTC); XBP1 (DTC)
unspecified ERBB3 antibody: TP53 (JAX-CKB)
ReACp53: TP53 (JAX-CKB)
MK-8745: TP53 (JAX-CKB)
HLA-A2 p53:264-272 vaccine: TP53 (JAX-CKB)
YW3-56: TP53 (JAX-CKB)
AZ32: TP53 (JAX-CKB)
Ad.p53-DC vaccine: TP53 (JAX-CKB)
MVAp53: TP53 (JAX-CKB)
IL-27 SUBUNIT α: TP53 (JAX-CKB)
P53 Y220C MUTANT REACTIVATOR PC14586: TP53 (JAX-CKB)
CEP-8983: TP53 (JAX-CKB)
CTX-1: TP53 (JAX-CKB)
unspecified EGFR antibody: TP53 (JAX-CKB)
AZ31: TP53 (JAX-CKB)
CPUY201112: TP53 (JAX-CKB)
SLMP53-2: TP53 (JAX-CKB)
